# BRPF3 (bromodomain and PHD finger containing 3)

Organism: Homo sapiens
Source: TransmiR v3, ChIP-seq

Level 1: binding at a predicted promoter (200):
hsa-let-7a-1, hsa-let-7a-3, hsa-let-7b, hsa-let-7d, hsa-let-7f-1, hsa-let-7g, hsa-let-7i, hsa-mir-101-1, hsa-mir-101-2, hsa-mir-10393, hsa-mir-10395, hsa-mir-10396a, hsa-mir-10397, hsa-mir-10399, hsa-mir-10400, hsa-mir-106b, hsa-mir-107, hsa-mir-10a, hsa-mir-1179, hsa-mir-12114, hsa-mir-12121, hsa-mir-12127, hsa-mir-12130, hsa-mir-12136, hsa-mir-1225,
hsa-mir-1233-1, hsa-mir-1234, hsa-mir-1244-1, hsa-mir-1248, hsa-mir-1256, hsa-mir-126, hsa-mir-1268b, hsa-mir-1281, hsa-mir-1282, hsa-mir-1288, hsa-mir-1289-1, hsa-mir-129-2, hsa-mir-1302-10, hsa-mir-1302-2, hsa-mir-1302-3, hsa-mir-1302-9, hsa-mir-1303, hsa-mir-149, hsa-mir-1538, hsa-mir-15b, hsa-mir-16-2, hsa-mir-181c, hsa-mir-181d, hsa-mir-183, hsa-mir-1843,
hsa-mir-1914, hsa-mir-196b, hsa-mir-25, hsa-mir-26a-2, hsa-mir-2861, hsa-mir-3064, hsa-mir-31, hsa-mir-3128, hsa-mir-3153, hsa-mir-3176, hsa-mir-3180-1, hsa-mir-3180-2, hsa-mir-3180-3, hsa-mir-3180-4, hsa-mir-3180-5, hsa-mir-3188, hsa-mir-3195, hsa-mir-339, hsa-mir-33a, hsa-mir-3605, hsa-mir-3609, hsa-mir-3610, hsa-mir-3619, hsa-mir-3648-2, hsa-mir-3652,
hsa-mir-3658, hsa-mir-3661, hsa-mir-3671, hsa-mir-3677, hsa-mir-3678, hsa-mir-3684, hsa-mir-3908, hsa-mir-3921, hsa-mir-3939, hsa-mir-3940, hsa-mir-3960, hsa-mir-4296, hsa-mir-4304, hsa-mir-4422, hsa-mir-4434, hsa-mir-4442, hsa-mir-4444-1, hsa-mir-4466, hsa-mir-4469, hsa-mir-4486, hsa-mir-4514, hsa-mir-4515, hsa-mir-455, hsa-mir-4653, hsa-mir-4659a,
hsa-mir-4660, hsa-mir-4669, hsa-mir-4674, hsa-mir-4722, hsa-mir-4728, hsa-mir-4740, hsa-mir-4745, hsa-mir-4746, hsa-mir-4749, hsa-mir-4753, hsa-mir-4755, hsa-mir-4762, hsa-mir-4763, hsa-mir-4771-2, hsa-mir-4777, hsa-mir-4796, hsa-mir-4797, hsa-mir-4804, hsa-mir-5004, hsa-mir-5009, hsa-mir-5047, hsa-mir-5092, hsa-mir-5094, hsa-mir-5188, hsa-mir-548aa-2,
hsa-mir-548aq, hsa-mir-548au, hsa-mir-548e, hsa-mir-550a-1, hsa-mir-554, hsa-mir-5587, hsa-mir-568, hsa-mir-5690, hsa-mir-5692c-2, hsa-mir-5696, hsa-mir-5699, hsa-mir-5787, hsa-mir-582, hsa-mir-586, hsa-mir-598, hsa-mir-607, hsa-mir-6075, hsa-mir-6090, hsa-mir-612, hsa-mir-6129, hsa-mir-613, hsa-mir-6132, hsa-mir-616, hsa-mir-630, hsa-mir-641,
hsa-mir-643, hsa-mir-647, hsa-mir-6505, hsa-mir-6511a-2, hsa-mir-6511b-1, hsa-mir-670, hsa-mir-6726, hsa-mir-6728, hsa-mir-6747, hsa-mir-6763, hsa-mir-6764, hsa-mir-6770-2, hsa-mir-6770-3, hsa-mir-6775, hsa-mir-6782, hsa-mir-6801, hsa-mir-6807, hsa-mir-6808, hsa-mir-6816, hsa-mir-6821, hsa-mir-6822, hsa-mir-6832, hsa-mir-6835, hsa-mir-6842, hsa-mir-6853,
hsa-mir-6854, hsa-mir-6859-2, hsa-mir-6861, hsa-mir-6864, hsa-mir-6865, hsa-mir-6870, hsa-mir-6871, hsa-mir-6880, hsa-mir-6886, hsa-mir-6889, hsa-mir-7-1, hsa-mir-7-2, hsa-mir-7107, hsa-mir-7112, hsa-mir-718, hsa-mir-7706, hsa-mir-8055, hsa-mir-8063, hsa-mir-8075, hsa-mir-93, hsa-mir-940, hsa-mir-943, hsa-mir-96, hsa-mir-9898, hsa-mir-9903

Level 2: binding at a promoter supported by high-throughput data (177):
hsa-mir-103a-2, hsa-mir-1182, hsa-mir-1226, hsa-mir-1229, hsa-mir-1276, hsa-mir-1291, hsa-mir-1292, hsa-mir-1296, hsa-mir-1302-11, hsa-mir-1304, hsa-mir-151a, hsa-mir-15a, hsa-mir-16-1, hsa-mir-1825, hsa-mir-1910, hsa-mir-22, hsa-mir-2278, hsa-mir-23a, hsa-mir-23b, hsa-mir-24-1, hsa-mir-24-2, hsa-mir-27a, hsa-mir-27b, hsa-mir-2909, hsa-mir-3115,
hsa-mir-3133, hsa-mir-3138, hsa-mir-3150a, hsa-mir-3155a, hsa-mir-3160-1, hsa-mir-3164, hsa-mir-3173, hsa-mir-3193, hsa-mir-32, hsa-mir-3611, hsa-mir-3613, hsa-mir-3615, hsa-mir-3620, hsa-mir-3653, hsa-mir-3655, hsa-mir-3657, hsa-mir-378j, hsa-mir-4292, hsa-mir-4326, hsa-mir-4449, hsa-mir-4467, hsa-mir-4470, hsa-mir-4479, hsa-mir-4480, hsa-mir-4485,
hsa-mir-4498, hsa-mir-4499, hsa-mir-4503, hsa-mir-4517, hsa-mir-4523, hsa-mir-4651, hsa-mir-4657, hsa-mir-4658, hsa-mir-4663, hsa-mir-4664, hsa-mir-4672, hsa-mir-4673, hsa-mir-4676, hsa-mir-4688, hsa-mir-4700, hsa-mir-4701, hsa-mir-4723, hsa-mir-4748, hsa-mir-4758, hsa-mir-4761, hsa-mir-4769, hsa-mir-4775, hsa-mir-4782, hsa-mir-499a, hsa-mir-5090,
hsa-mir-5096, hsa-mir-5194, hsa-mir-548ar, hsa-mir-548d-1, hsa-mir-548k, hsa-mir-548o-2, hsa-mir-548s, hsa-mir-558, hsa-mir-5582, hsa-mir-576, hsa-mir-583, hsa-mir-590, hsa-mir-593, hsa-mir-600, hsa-mir-601, hsa-mir-6070, hsa-mir-6081, hsa-mir-6125, hsa-mir-619, hsa-mir-621, hsa-mir-636, hsa-mir-637, hsa-mir-638, hsa-mir-640, hsa-mir-644a,
hsa-mir-648, hsa-mir-6509, hsa-mir-6511a-1, hsa-mir-6512, hsa-mir-6513, hsa-mir-6514, hsa-mir-6515, hsa-mir-6516, hsa-mir-671, hsa-mir-6727, hsa-mir-6732, hsa-mir-6733, hsa-mir-6735, hsa-mir-6738, hsa-mir-6741, hsa-mir-6742, hsa-mir-6749, hsa-mir-6750, hsa-mir-6751, hsa-mir-6758, hsa-mir-6766, hsa-mir-6767, hsa-mir-6769a, hsa-mir-6770-1, hsa-mir-6772,
hsa-mir-6776, hsa-mir-6783, hsa-mir-6786, hsa-mir-6787, hsa-mir-6793, hsa-mir-6797, hsa-mir-6805, hsa-mir-6819, hsa-mir-6825, hsa-mir-6836, hsa-mir-6838, hsa-mir-6839, hsa-mir-6844, hsa-mir-6845, hsa-mir-6846, hsa-mir-6847, hsa-mir-6848, hsa-mir-6849, hsa-mir-6850, hsa-mir-6852, hsa-mir-6855, hsa-mir-6856, hsa-mir-6859-1, hsa-mir-6859-3, hsa-mir-6862-2,
hsa-mir-6869, hsa-mir-6874, hsa-mir-6875, hsa-mir-6877, hsa-mir-6892, hsa-mir-6893, hsa-mir-6894, hsa-mir-6895, hsa-mir-7108, hsa-mir-7110, hsa-mir-7111, hsa-mir-7114, hsa-mir-7150, hsa-mir-7161, hsa-mir-744, hsa-mir-762, hsa-mir-765, hsa-mir-7705, hsa-mir-7976, hsa-mir-8072, hsa-mir-937, hsa-mir-939, hsa-mir-941-1, hsa-mir-941-2, hsa-mir-941-3,
hsa-mir-941-4, hsa-mir-941-5
